RORA activates circadian expression
Homo sapiens, Enrichr library BioPlanet 2019

Set type: genes taking part in a curated pathway
Resource: https://tripod.nih.gov/bioplanet/

Genes (27):
- BMAL1 (basic helix-loop-helix ARNT like 1)
- CARM1 (coactivator associated arginine methyltransferase 1)
- CHD9 (chromodomain helicase DNA binding protein 9)
- CLOCK (clock circadian regulator)
- CPT1A (carnitine palmitoyltransferase 1A)
- CREBBP (CREB binding lysine acetyltransferase)
- ELOVL3 (ELOVL fatty acid elongase 3)
- EP300 (EP300 lysine acetyltransferase)
- HDAC3 (histone deacetylase 3)
- HELZ2 (helicase with zinc finger 2)
- MED1 (mediator complex subunit 1)
- NCOA1 (nuclear receptor coactivator 1)
- NCOA2 (nuclear receptor coactivator 2)
- NCOA3 (nuclear receptor coactivator 3)
- NCOA6 (nuclear receptor coactivator 6)
- NCOR1 (nuclear receptor corepressor 1)
- NPAS2 (neuronal PAS domain protein 2)
- NR1D1 (nuclear receptor subfamily 1 group D member 1)
- PPARA (peroxisome proliferator activated receptor alpha)
- PPARGC1A (PPARG coactivator 1 alpha)
- RORA (RAR related orphan receptor A)
- RXRA (retinoid X receptor alpha)
- SMARCD3 (SWI/SNF related BAF chromatin remodeling complex subunit D3)
- SREBF1 (sterol regulatory element binding transcription factor 1)
- TBL1X (transducin beta like 1 X-linked)
- TBL1XR1 (TBL1X/Y related 1)
- TGS1 (trimethylguanosine synthase 1)
